Serotonin and anxiety Mus musculus WP2141
Mus musculus, Enrichr library WikiPathways 2016

Set type: genes taking part in a curated pathway
Resource: http://www.wikipathways.org/index.php/Download_Pathways

Genes (17):
Adra1a Camk2b Crh Fmr1 Fos Gabra1 Grm1 Htr1a Htr2a Htr2c Arc Plcd4 Plek Pomc Ppp3ca Prkcb Trpv1
